Organism: Homo sapiens
Source: Enrichr library BioPlex 2017
Set type: proteins that physically interact with the named protein or belong to its complex
Resource: http://bioplex.hms.harvard.edu/

Genes (31):
- CCDC27 (coiled-coil domain containing 27)
- CCDC69 (coiled-coil domain containing 69)
- CCL21 (C-C motif chemokine ligand 21)
- CFAP52 (cilia and flagella associated protein 52)
- CLINT1 (clathrin interactor 1)
- CTSL (cathepsin L)
- CUTA (cutA divalent cation tolerance homolog)
- FGFRL1 (fibroblast growth factor receptor like 1)
- GALNT7 (polypeptide N-acetylgalactosaminyltransferase 7)
- GNAI3 (G protein subunit alpha i3)
- GRIA3 (glutamate ionotropic receptor AMPA type subunit 3)
- HLA-B (major histocompatibility complex, class I, B)
- HSPBP1 (HSPA (Hsp70) binding protein 1)
- IFT70A (intraflagellar transport 70A)
- IFT70B (intraflagellar transport 70B)
- LINC01587 (long independently transcribed non-coding RNA 1587)
- NOP53 (NOP53 ribosome biogenesis factor)
- PICALM (phosphatidylinositol binding clathrin assembly protein)
- PRKAG3 (protein kinase AMP-activated non-catalytic subunit gamma 3)
- PVRIG (PVR related immunoglobulin domain containing)
- RAB32 (RAB32, member RAS oncogene family)
- RPL6 (ribosomal protein L6)
- RXYLT1 (ribitol xylosyltransferase 1)
- SLC37A3 (solute carrier family 37 member 3)
- STAMBP (STAM binding protein)
- STAMBPL1 (STAM binding protein like 1)
- TCP10L (t-complex 10 like)
- TTC9B (tetratricopeptide repeat domain 9B)
- VMA12 (vacuolar ATPase assembly factor VMA12)
- WDR5B (WD repeat domain 5B)
- ZNF169 (zinc finger protein 169)

Set: CLTCL1
